Organism: Mus musculus
Source: Gene Ontology annotations
Aspect: cellular component
Evidence codes: IBA biological aspect of ancestor; IEA electronic annotation; ISO sequence orthology; ISS sequence or structural similarity

Genes annotated directly (2):
- Micos13 (mitochondrial contact site and cristae organizing system subunit 13): is active in, IBA | located in, ISS; IEA; ISO
- Micu1 (mitochondrial calcium uptake 1): located in, IEA; ISO

GO term: mitochondrial crista junction
A tubular structure of relatively uniform size that connects a mitochondrial crista to the mitochondrial inner boundary membrane.
Identifier: GO:0044284
Synonyms: crista junction; cristae junction
Parent terms: is a organelle membrane contact site; part of mitochondrial inner membrane
